Organism: Bos taurus
Source: Gene Ontology annotations
Aspect: cellular component
Evidence codes: IEA electronic annotation; ISS sequence or structural similarity

Genes annotated directly (6):
- RFC4 (replication factor C subunit 4): part of, IEA
- DSCC1 (DNA replication and sister chromatid cohesion 1): part of, IEA
- CHTF8 (chromosome transmission fidelity factor 8): part of, IEA; ISS
- RFC3 (replication factor C subunit 3): part of, ISS
- CHTF18 (chromosome transmission fidelity factor 18): part of, IEA
- RFC2 (replication factor C subunit 2): part of, ISS

GO term: Ctf18 RFC-like complex
A heptameric complex related to replication factor C, which loads the DNA polymerase processivity factor proliferating cell nuclear antigen (PCNA) onto DNA and plays a vital role in chromosome cohesion. In Saccharomyces the subunits are known as Ctf18p, Rfc2p, Rfc3p, Rfc4p, Rfc5p, Dcc1p, and Ctf8p.
Identifier: GO:0031390
Synonyms: Ctf18-RFC; Ctf18-RLC; RFC (Ctf18)
Parent terms: is a nuclear protein-containing complex; part of chromosome
